vibrio
Homo sapiens, Harmonizome dataset GeneRIF Biological Term Annotations

Set type: biological term
Association: gene-biological term associations from literature-supported statements describing functions of genes
Measurement: association by literature curation

Genes (14):
- CAMP (cathelicidin antimicrobial peptide)
- MT-ND5 (mitochondrially encoded NADH dehydrogenase 5)
- ADAM17 (ADAM metallopeptidase domain 17)
- BPIFB1 (BPI fold containing family B member 1)
- NOD1 (nucleotide binding oligomerization domain containing 1)
- CDC42 (cell division cycle 42)
- DEFB1 (defensin beta 1)
- CXCL8 (C-X-C motif chemokine ligand 8)
- MAPK1 (mitogen-activated protein kinase 1)
- PLG (plasminogen)
- RAC1 (Rac family small GTPase 1)
- MAPK14 (mitogen-activated protein kinase 14)
- NOX1 (NADPH oxidase 1)
- MAPK3 (mitogen-activated protein kinase 3)
